GO term: alanyl aminopeptidase activity
Species: Rattus norvegicus
Database: Gene Ontology annotations
Description: Catalysis of the release of an N-terminal amino acid, preferentially alanine, from a wide range of peptides, amides and arylamides.
Identifier: GO:0016285
Synonyms: cytosol alanyl aminopeptidase activity
Parent terms: is a aminopeptidase activity
Aspect: molecular function
Evidence codes: IEA electronic annotation; ISO sequence orthology; ISS sequence or structural similarity

Genes annotated directly (2):
- Npepps (aminopeptidase puromycin sensitive): enables, IEA
- Anpep (alanyl aminopeptidase, membrane): enables, IEA; ISS; ISO
